Organism: Rattus norvegicus
Source: Reactome, Enrichment Map gene sets
Note: members projected from human orthologs

Genes (93):
Ppp2r5d Ikbke Ube2d3 App Map2k7 Ppp2cb Atf1 Mapkapk2 Hmgb1 Ube2d2 Tbk1 Rps6ka5 Ager Nlrx1 Rps6ka1 Ube2v1l1 Ppp2r1a Rela Mapkapk3 Ppp2r1b Casp8 Ptpn11 Traf2 Birc2 Usp14
Fadd Mapk10 N4bp1 Map3k7 Hmgb1l2 Mapk7 Rps6ka2 Vrk3 Tab3 Optn Irak1 Irf3 Nod2 Tlr4 Rps27a Ubc Dusp7 Usp18 Chuk S100b Birc3 Sarm1 Nkiras2 Dusp3 Ppp2ca
Lrrc14 Mapk8 Nod1 Jun Mapk1 Ripk2 Ticam1 Nkiras1 Nfkbib Mapk14 Traf6 Nlrc5 Ripk3 Ikbkg Nfkb2 Nfkbia Rps6ka3 Ikbkb Tab2 Ubb Dusp4 Atf2 Ube2d1 Cd14 Mapk9
Irf7 Ripk1 Traf3 Dusp6 Map2k4 Map2k6 Ly96 Ticam2 Irak2 Ubbl1 Mapk11 Tab1 Hmgb1l1 Mapk3 Map2k3 Fos LOC134483981 Tank

Pathway: TRIF (TICAM1)-mediated TLR4 signaling
Identifier: R-RNO-937061.1
